Organism: Homo sapiens
Source: Harmonizome dataset GO Biological Process Annotations 2015
Set type: biological process

Genes (23):
- PYURF (PIGY upstream open reading frame)
- PIGO (phosphatidylinositol glycan anchor biosynthesis class O)
- CWH43 (cell wall biogenesis 43 C-terminal homolog)
- PIGB (phosphatidylinositol glycan anchor biosynthesis class B)
- PGAP3 (post-GPI attachment to proteins phospholipase 3)
- DPM1 (dolichyl-phosphate mannosyltransferase subunit 1, catalytic)
- PIGF (phosphatidylinositol glycan anchor biosynthesis class F)
- PGAP2 (post-GPI attachment to proteins 2)
- PIGL (phosphatidylinositol glycan anchor biosynthesis class L)
- SERAC1 (serine active site containing 1)
- GPLD1 (glycosylphosphatidylinositol specific phospholipase D1)
- PIGH (phosphatidylinositol glycan anchor biosynthesis class H)
- PIGY (phosphatidylinositol glycan anchor biosynthesis class Y)
- PIGU (phosphatidylinositol glycan anchor biosynthesis class U)
- PIGW (phosphatidylinositol glycan anchor biosynthesis class W)
- PIGZ (phosphatidylinositol glycan anchor biosynthesis class Z (Gwada blood group))
- MPPE1 (metallophosphoesterase 1)
- DPM2 (dolichyl-phosphate mannosyltransferase subunit 2, regulatory)
- PIGG (phosphatidylinositol glycan anchor biosynthesis class G (EMM blood group))
- PIGC (phosphatidylinositol glycan anchor biosynthesis class C)
- PIGA (phosphatidylinositol glycan anchor biosynthesis class A)
- PIGV (phosphatidylinositol glycan anchor biosynthesis class V)
- DPM3 (dolichyl-phosphate mannosyltransferase subunit 3, regulatory)

Set: gpi anchor metabolic process
The chemical reactions and pathways involving glycosylphosphatidylinositol anchors, molecular mechanisms for attaching membrane proteins to the lipid bilayer of cell membranes. Structurally they consist of a molecule of phosphatidylinositol to which is linked, via the C-6 hydroxyl of the inositol, a carbohydrate chain. This chain is in turn linked to the protein through an ethanolamine phosphate group, the amino group of which is in amide linkage with the C-terminal carboxyl of the protein chain, the phosphate group being esterified to the C-6 hydroxyl of the terminal mannose of the core carbohydrate chain. (Gene Ontology, GO_0006505)
Link: http://amigo.geneontology.org/amigo/term/GO:0006505
